# proximal symphalangism 2

Organism: Rattus norvegicus
Source: Alliance of Genome Resources disease annotations
Evidence codes: IEA electronic annotation

A proximal symphalangism that is characterized by absence of the cuboid bone and lack of shortness of the first and fifth metacarpal bones, and the presence of distal interphalangeal joint fusions and flat feet and that has material basis in heterozygous mutation in the GDF5 gene on chromosome 20q11.

Associated genes (1):
- Gdf5 (growth differentiation factor 5): implicated via orthology, IEA based on GDF5 (Hsa)

Identifier: DOID:0080788
Synonyms: proximal symphalangism, 1B; SYM1B
Parent terms: is a proximal symphalangism
